response to toxic substance (GO:0009636)
Rattus norvegicus, miEAA, GO Annotations indirect mature

microRNAs (14):
rno-miR-15b-5p, rno-miR-181c-5p, rno-miR-144-3p, rno-miR-338-3p, rno-miR-29b-3p, rno-miR-181a-5p, rno-miR-344b-1-3p, rno-miR-290, rno-miR-1-3p, rno-miR-16-5p, rno-miR-27a-3p, rno-miR-107-3p, rno-miR-199a-5p, rno-miR-34a-5p
